GO term: Schaffer collateral - CA1 synapse
Species: Xenopus laevis
Database: Gene Ontology annotations
Description: A synapse between the Schaffer collateral axon of a CA3 pyramidal cell and a CA1 pyramidal cell.
Identifier: GO:0098685
Parent terms: is a synapse
Aspect: cellular component
Evidence codes: IEA electronic annotation

Genes annotated directly (1):
- myo5b.L (myosin VB L homeolog): located in, IEA
